Organism: Homo sapiens
Source: Harmonizome dataset GO Biological Process Annotations 2015
Set type: biological process

Genes (15):
- TAL1 (TAL bHLH transcription factor 1, erythroid differentiation factor)
- IL17C (interleukin 17C)
- ZFPM1 (zinc finger protein, FOG family member 1)
- L3MBTL3 (L3MBTL histone methyl-lysine binding protein 3)
- CBFA2T3 (CBFA2/RUNX1 partner transcriptional co-repressor 3)
- CSF3 (colony stimulating factor 3)
- NKAP (NFKB activating protein)
- LEF1 (lymphoid enhancer binding factor 1)
- GATA1 (GATA binding protein 1)
- JAGN1 (jagunal vesicle mediated transporter 1)
- KDM1A (lysine demethylase 1A)
- IL25 (interleukin 25)
- CEBPA (CCAAT enhancer binding protein alpha)
- SPI1 (Spi-1 proto-oncogene)
- SP3 (Sp3 transcription factor)

Gene set: granulocyte differentiation
The process in which a myeloid precursor cell acquires the specialized features of a granulocyte. Granulocytes are a class of leukocytes characterized by the presence of granules in their cytoplasm. These cells are active in allergic immune reactions such as arthritic inflammation and rashes. This class includes basophils, eosinophils and neutrophils. (Gene Ontology, GO_0030851)
Link: http://amigo.geneontology.org/amigo/term/GO:0030851
